PMC6376117-41598 2018 37037 MOESM4 ESM.xlsx-Tc-circRNA HEK 293-Unnamed 3 EPHA3
Homo sapiens, Enrichr library Rummagene kinases

Study: PMC6376117
Set type: gene sets mined from supplementary tables of open-access papers
Resource: https://rummagene.com/

Genes (164):
AAGAB, ACSF3, ACVR2A, AKT3, AMD1, ARHGAP10, ARHGAP5, ASAP1, ASPH, ASXL1, ATP5F1C, ATXN10, ATXN7, CAMSAP1, CAPN15, CCDC134, CCNB1, CCT3, CDYL, CEP192, CEP72, CHD1L, CORO1C, COX5A, CREBBP,
CRKL, CSNK1G3, CTAGE1, CTAGE15, CTAGE4, CTAGE6, CTAGE8, CTAGE9, CTBP1, DENND1A, DHX34, DLG1, DNAH14, DNAJC3, DYNC1H1, EDC3, EEFSEC, EIF4G3, ERI3, ETFA, EXOC6B, EZH2, FAM120A, FAM13B, FAM169A,
FAM53B, FARSA, FAT1, FBXW4, FCHO2, FKBP8, FOXK2, FUT8, GANAB, GAPVD1, GCN1, GOLPH3, GRHPR, HTT, IARS1, ITPKC, ITSN1, KANSL1, KDM4C, KDM6A, KIF1B, KIF23, KIF2C, KMT2E, LCORL,
LEPROTL1, LMBR1, LPAR1, LZIC, MAN1A2, MAPK9, MATR3, MBOAT2, MED13L, MGA, MIA2, MID1, MID2, MIGA1, MYH10, NAXD, NCOA2, NDC1, NDUFA10, NDUFB2, NF2, NIPSNAP2, NOM1, NRIP1, NUP205,
ORC4, P4HB, PCNX1, PCNX2, PDCD11, PHKB, PIP5K1C, PLPBP, POLR2A, PRRC2B, PSD3, PSEN1, PSMA7, PSMB5, PTP4A2, PUM1, RAB3IP, RARS1, RBM5, RICTOR, RPS5, RPS6KC1, RSRC1, RTN4, SAFB2,
SCLT1, SETD3, SFMBT2, SLC37A3, SMARCA5, SMC3, SNX5, SRCAP, TERF2, TGFBR3, THADA, TMCC1, TMEM181, TMEM245, TNPO3, TPST1, TRPC1, TSEN2, TSNAX, TTC13, TTC28, UBAP2, UBE3A, UBQLN1, UBXN2A,
UBXN7, UCK2, UIMC1, URI1, USP25, USP33, WDR37, WDR41, XPO1, ZBTB44, ZDHHC7, ZFX, ZKSCAN1, ZNF670
